Disease: small intestine adenocarcinoma
Species: Danio rerio
Database: Alliance of Genome Resources disease annotations
Description: A small intestine carcinoma that derives from epithelial cells of glandular origin.
Identifier: DOID:4906
Synonyms: small intestinal adenocarcinoma
Parent terms: is a adenocarcinoma; is a small intestine carcinoma
Evidence codes: IEA electronic annotation

Associated genes (5):
- gstm.2 (glutathione S-transferase mu tandem duplicate 2): implicated via orthology, IEA based on GSTM1 (Hsa)
- map2k2b (mitogen-activated protein kinase kinase 2b): implicated via orthology, IEA based on MAP2K2 (Hsa)
- gstm.1 (glutathione S-transferase mu, tandem duplicate 1): implicated via orthology, IEA based on GSTM1 (Hsa)
- map2k1 (mitogen-activated protein kinase kinase 1): implicated via orthology, IEA based on MAP2K1 (Hsa)
- map2k2a (mitogen-activated protein kinase kinase 2a): implicated via orthology, IEA based on MAP2K2 (Hsa)
